antifungal innate immune response
Macaca mulatta, Gene Ontology annotations

An defense response against a fungus mediated through an innate immune response. An innate immune response is mediated by germline encoded components that directly recognize components of potential pathogens.

Identifier: GO:0061760
Parent terms: is a innate immune response; is a defense response to fungus
Aspect: biological process
Evidence codes: IBA biological aspect of ancestor; IEA electronic annotation; ISS sequence or structural similarity

Genes annotated directly (8):
- CLEC4A (C-type lectin domain family 4 member A): involved in, IBA
- CLEC4C (C-type lectin domain family 4 member C): involved in, IBA
- CLEC4D (C-type lectin domain family 4 member D): involved in, IBA; IEA
- CLEC4E (C-type lectin domain family 4 member E): involved in, IBA
- CLEC6A (C-type lectin domain containing 6A): involved in, IBA; IEA
- CLEC7A (C-type lectin domain containing 7A): involved in, ISS
- DEFB136 (defensin beta 136): involved in, IBA; IEA
- DEFB4 (b-defensin2-like): involved in, ISS

Genes annotated directly: involved in, IEA (8):
BCL10, CARD9, CX3CR1, DEFB114, GAPDH, MYO1F, PLCG2, RARRES2
